# Short middle phalanx of the 4th finger

Organism: Homo sapiens
Source: Human Phenotype Ontology gene annotations

Hypoplastic/small middle phalanx of the 4th finger, also known as the ring finger.

Genes with this phenotype in their diseases (4):
- GDF5 (growth differentiation factor 5): brachydactyly type A1C (OMIM:615072, 4/4)
- MECOM (MDS1 and EVI1 complex locus): radioulnar synostosis with amegakaryocytic thrombocytopenia 2 (OMIM:616738, 1/3)
- NOG (noggin): multiple synostoses syndrome 1 (OMIM:186500, 1/5)
- ZRSR2 (zinc finger CCCH-type, RNA binding motif and serine/arginine rich 2): orofaciodigital syndrome 21 (OMIM:301132, 1/7)

Identifier: HP:0009295
Synonyms: Brachymesophalangy IV (finger); Hypoplastic/small middle phalanx of ring finger; Hypoplastic/small middle phalanx of the 4th finger; Short middle bone of 4th finger; Short middle phalanx of ring finger
Parent terms: is a Short middle phalanx of finger; is a Short 4th finger; is a Aplasia/Hypoplasia of the middle phalanx of the 4th finger
